microRNA set: cellular response to cortisol stimulus (GO:0071387)
Species: Mus musculus
Database: miEAA, GO Annotations indirect mature

microRNAs (6):
mmu-miR-106b-5p, mmu-miR-17-5p, mmu-miR-301b-3p, mmu-miR-324-3p, mmu-miR-337-3p, mmu-miR-541-5p
